Organism: Homo sapiens
Source: ChIP-Atlas target genes
Method: ChIP-seq peaks within 1 kb of the transcription start site, averaged over public experiments; at most 1,000 genes are listed

Genes ranked by mean peak score (1000):
MAP3K14, ZSWIM6, EGR1, ACTB, MCL1, EGR2, IRF3, BCL2L12, MTRNR2L8, DUSP5, SLC35E2B, PRKCI, MTRNR2L2, SLC35E2A, DENR, POR, IQCH, AAGAB, GNB2, PDXDC1, TADA3, ARPC4-TTLL3, ARPC4, ATG101, EEF1D,
TIGD5, PHRF1, CNOT6, YY1AP1, DAP3, CDIPT, FUS, PTDSS1, MTERF3, TUFT1, EED, DOHH, SRI, COMMD6, PFDN4, BZW2, ANKMY2, UCHL3, MIDEAS, SPATA17, GPATCH2, ANKRD13A, RHBDD3, EWSR1, WDR1,
NDST2, SETD5, UROS, BCCIP, POLG, UFSP2, MYO9B, HAUS8, GPR108, NR2F2, TARDBP, UQCRC2, DNMT1, FAM227A, CBY1, OGA, ZNF219, TMEM260, MOCS3, DPM1, PAXIP1, ALDH4A1, LIMA1, CENPN, MRPS11,
MRPL46, FRAT2, MYL12B, LRPPRC, CDKL3, UBE2B, RPL19, CENPP, TCP11L2, CFAP221, PPP1R13L, POLR1G, PRDX2, NDUFB1, CPSF2, DNAAF3, PNN, PMVK, SPATC1L, NOL8, HYAL2, PKNOX1, CDON, AKIRIN1, UQCRH,
LRRC41, SS18L1, PSMA7, EHBP1, FBXO33, TRAPPC3, PARK7, OXR1, CDK12, SELENOW, MAP7D1, FAM53C, CDC25C, SMARCD2, TAF15, MLST8, PPIB, FOS, SNAP29, PI4KA, KCNAB2, ATP6V0C, TST, MPST, HHIPL1,
CCDC85C, FRAT1, TET3, BZW1, FLCN, GET3, PPP5D1P, CALM3, CDS1, FAM32A, MUS81, DGAT2, MYL12A, IFT52, VCL, PSIP1, ULK4, EIF3B, PRR19, PAFAH1B3, BRAT1, HDAC2, CEP15, UFD1, CDC45,
NR6A1, ALDH3B2, MAT2A, ERCC6L2, DISP3, RPN2, MROH8, ERP27, UIMC1, TSPAN4, ASH1L, LYRM1, NR4A1, ATF7-NPFF, ATF7, RITA1, DDX54, MGRN1, RBBP8NL, BFSP1, BCL6, SMC3, TBC1D17, AKT1S1, JUND,
NOCT, WRAP53, TP53, SRF, POLR2L, ANXA3, CFAP45, RPL12, LRSAM1, SLC25A11, RNF167, RAB28, CDK16, PRMT1, CCT5, ATPSCKMT, DOT1L, WASF2, C21orf91, RNASEK, CSNK2A1, SEMA3C, FAM110A, ZFAND3, UTP18,
MBTD1, PTCD3, POLR1A, RPS11, USP54, ATP8A1, CSTB, PIK3R3, MACROD1, CD164, MRPS24, SYVN1, GIPC1, ECH1, RPL35, ARPC5L, VEPH1, TRAPPC2, OFD1, RMND5B, NR2F6, USP15, ZNF408, ARHGAP1, GSTO2,
MAP2K2, PUF60, GRHL2, SS18, INAVA, CNOT10, TMTC2, MAPK14, FKBP3, SASH1, AKAP9, AFF1, IREB2, MTCH1, LIN54, RGPD2, RGPD1, ASAH1, LSR, LSG1, ING4, MIA2, RPL22, RFX1, SIRT4,
PYGO2, LOC101928120, PRKDC, MCM4, ERCC1, BCAS1, ATG16L2, SP2, ZDHHC5, BATF, GALNT10, ACAP2, QRICH1, PSMD5, MBLAC1, IFRD1, SMG5, CFAP77, CENPE, PTOV1, PRPF40A, ARL6IP6, TMPRSS13, ZNF497, UCKL1,
TPBG, ZMYND8, SLBP, TUBGCP5, FRMD6, RFC5, DRC4, ZBED11, COPS5, HAP1, ACP3, NCAPG, DPP9, PPP4R3B, DMWD, FAM156A, PTPN4, NDUFS5, RALY, KCTD2, ATP5PD, STK35, RNF103-CHMP3, RMND5A, PPP2R5C,
FOSB, CFAP70, PDE4DIP, CDC5L, MTMR14, PRCP, DDIAS, SOD2, ARF3, ANKFY1, RGS3, CHMP3, DCUN1D3, PEX39, MAPK10, RIOK3, PRRT1, PPT2, NCOA7, CDC42SE1, SREK1IP1, CWC27, ASXL1, CDCA7L, SCAMP4,
ADAT3, MAOA, PRDM10, HEXIM1, TLE3, ECT2, EEF1A1, TMEM209, HEBP2, MRPL45, CHAF1A, PTP4A2, ARAF, DARS1, ZNF335, FANCI, ZNF548, TJP2, SYNJ2, FCHSD2, SRXN1, TLE1, PPFIBP2, VEZF1, LPP,
LANCL2, TPD52L1, ANXA9, STYXL1, MARCHF7, MYADM, UPK3BL1, STXBP4, COX11, CFAP54, TMEM219, ZC3H3, SDE2, HDAC1, EHF, SEC22C, EFHC1, ANKRD12, WASL, TRIM37, NKTR, SKA3, MRPL57, ERGIC2, ROBO1,
TACC1, UQCRQ, GDF9, FHL2, RPL32, PRDX1, FBXO27, NAA38, CYB5D1, SRPK2, RPS19, XPC, LSM3, UBA1, AMD1, IGSF9, STRIP1, BCL10, CHURC1-FNTB, CHURC1, FAM53B, DIAPH1, TFAP2C, DUT, RAPGEF2,
TMEM18, EPS8, WDR73, ZNF444, CDK19, JMJD8, PIF1, LAMP1, COQ9, CIAPIN1, GRK6, MIEN1, DBP, SCAMP5, EEF2, PRR3, UPK3BL2, RASAL1, TTC23, LRRC28, WDR54, C2orf81, SLC44A2, MPHOSPH10, MCEE,
TIPIN, AKAP11, UNK, RSPH14, MADD, RBBP6, FSIP1, GNL1, BANP, RSU1, CDT1, RHPN1, C1orf159, DCAKD, RPL10A, SVOPL, MMS22L, MZF1, LRP10, PGK1, EIF2B5, PTPN13, NOP14, GRK4, NOL11,
ANKRD22, NAA35, TRAK1, DNAJC28, MICOS10-NBL1, MICOS10, GBA1, PLEKHF2, RAVER1, ORMDL3, NFKBIZ, LARP4, FBH1, ANKRD16, ICMT, ZFP14, PPAN-P2RY11, PPAN, CIB3, NXT2, ZBTB4, POLR2A, DRAP1, C11orf68, EEA1,
FOXJ1, TCF7, CNN2, GRIPAP1, EHD1, NHS, GCNT2, DSTN, RBM15, KDM4B, RFC2, POLR1B, MIOS, SH3BP4, HNRNPH3, IFRD2, CMTR2, SYN1, LUC7L2, ABLIM1, SDCBP2, PBLD, SEPTIN9, PTPN14, PIK3C2G,
SIK3, RIMS1, AVPI1, UBE2D3, E4F1, SUPT5H, POFUT2, ECHS1, SPATA2, RNFT1, AGR3, PTCD2, MRPS27, ZNF76, TAGLN, HSPA4, SRCAP, LOC730183, ZCCHC14, C18orf63, PROM2, GSPT1, FOSL2, MOK, RPL17-C18orf32,
RPL17, EGR3, COMT, RACK1, CXXC1, CUL2, YIPF3, POLR1C, RFX2, ATP6V0A4, RSPH1, TAS1R1, PTPN1, NOL9, UHRF2, MIA3, AP2S1, PDCL3, NLK, RHBDD2, AURKAIP1, KLF2, NAALADL2, BTRC, TMEM115,
MEGF8, SND1, MBTPS1, BCAS3, TAF6, CNPY4, ARRDC3, SPG21, NCOA4, ANAPC15, NME1-NME2, NME1, AKT2, MACC1, TOR2A, OVCA2, POLDIP3, PIP4K2B, PUS10, FAF1, INPP4B, PDHB, VMAC, NDUFA11, WWP1,
TPM4, RNF19A, NCOA3, ABHD16A, DCTN2, TTLL7, CFAP144, PDPN, ZZZ3, PDLIM5, PPP6R1, MTRNR2L9, SIK1B, SIK1, UBE4B, SMARCAL1, ETFA, PCDH1, YJU2B, RBM47, UBE2A, UBB, PTPRD, KLF7, MRPS31,
MTMR1, WASF1, CDC40, PES1, KLF4, JOSD2, DNMBP, TTC23L, EIF5, MRPS23, FAM76A, MBNL2, RTF2, MAD1L1, ARL4A, RAB11A, PGP, SF3B6, FAM228B, PRRG2, NOSIP, CCNC, TMPRSS11F, BCL9, SPTSSB,
PNKD, COASY, TMEM9, TMEM160, SLC25A4, ABI2, SPAG16, TPM1, ZC3H11A, PLEKHG2, TMPPE, GLB1, KDM3A, C6orf89, DYNLL1, STK32C, LRRC27, SNRPF, ZNF48, GET4, PPFIA3, C19orf73, RBBP5, LRCH4, FBXO24,
COPB2, PAFAH2, CALR3, C19orf44, SUGP1, MAU2, SIGMAR1, ZBTB2, S100A16, CELSR3, DYRK1A, CALD1, LRRC56, STX16, PDE4A, MATR3, LTBP4, ID1, S100A2, MED23, MAFA, USP30, SIPA1L1, FMC1-LUC7L2, FMC1,
IPO4, ERICH6, COQ7, GRB2, MATCAP2, SYTL5, UNC13D, MBNL1, LSMEM1, ARLN, TSC2, NTHL1, GRAMD1C, HK1, MED1, ZBBX, ZDHHC2, CEP63, ANAPC13, ADAT1, AKAP1, PRSS22, CDC20, REEP6, PCSK4,
PXMP2, POLE, HSDL1, DNAAF1, VSIR, DYNLT4, BTBD19, CHCHD3, MINK1, CAPZB, MYH9, ARHGAP24, SF3A3, CYB561, RASEF, FBXL14, TRIQK, RPGRIP1L, FTO, BNIPL, AAMP, PA2G4, DYNC2H1, WDPCP, MDH1,
KANSL3, CYTH2, ZFYVE28, CFAP99, FOXO6, RPS28, NDUFA7, SCNM1, LYSMD1, S100A4, RAB11B, DYNC2LI1, PPARD, FAM43A, CLIC1, GNAS, ZSWIM1, UFSP1, HOMER1, TBL1X, FAM135A, CSNK1G2, KMT2A, SRP19, CCN2,
DCLRE1B, CHMP4B, AP4B1, SEC16A, LRTOMT, KDSR, DUSP6, PPM1L, RRAS, FERMT2, FAM227B, DTWD1, MLEC, MRPL24, ZNF286A, U2AF2, ERBB3, LSM14A, HASPIN, MAF1, C9orf163, TRIB1, ADGRF4, C4orf36, MRPS7,
GGA3, CAND1, PRKAG2, SPATA33, SLC15A4, POLRMT, CRPPA, ZNF433, POP7, LENG1, ANGEL1, CFAP418, CLTC, UBC, SSRP1, ANK3, TSNAXIP1, RANBP10, GRWD1, SNX17, EIF2B4, CARS1, ARHGAP32, DYNLL2, CSDE1,
IQSEC1, FEM1A, ADARB1, SSBP1, ELF1, GDI2, HNRNPD, PRCC, MAST4, RALB, PICALM, ETV4, ZBTB42, CEP350, SYS1, USP32, SAMD4B, HERC1, FLAD1, PSMD6, AP2M1, ZNF446, TMCO1, PPAT, PAICS,
RPL27, RASA3, QTRT2, CCDC191, FAM222A, ST3GAL2, SLC60A2, PPP1R2, NPTN, DNAJC27, SELENOH, PHF5A, GTF2IRD2B, ACO2, NUDCD1, TEAD1, RAF1, ZNF609, SMIM5, CCNI, MYOF, MYL9, ZNF346, MICOS13, HSD11B1L,
USP2, UBR3, TGOLN2, INTS9, HMBOX1, ELMOD2, DDAH1, RGL2, SEC62, LRRC61, ACTR3C, H2AC21, MESP1, NEBL, WDR77, KRT80, DNM2, ATP5PB, NANP, DSTYK, RTKN2, TIGD4, ARFIP1, PRR15L, ITSN1,
CRYZL1, EIF2D, BBS1, CTU1, CLDN4, BTG1, SRSF7, RNF224, POLR2J3, P2RX6, RPL7A, MED22, RCC1, WBP4, UBE2O, AANAT, UBQLN4, LAMTOR2, AZIN2, RTEL1, MRPS2, PIERCE1, ATAD2, ATRNL1, SKIC2,
NELFE, NRBF2, C1QTNF6, SEPTIN7, E2F6, EIF4A3, OTUB1, AGBL3, BTBD10, ZSCAN18, STK17A, NDUFS3, KBTBD4, IBA57, BMAL1, TMEM245, RETSAT, OSCP1, ALAD, SEPTIN11, RFX3, FBXW7, GMPPA, NFKBID, ZSWIM4,
ZBTB45, CPEB3, SELENOP, MGP, RC3H2, ZNF850, EPN3, CCDC77, CLCN3, DNPEP, ANKRD2, WWOX, ZNF414, FGD3, INTS13, FGFR1OP2, YTHDF2, RNF187, RBL2, GOLGA5, USP9X, PPOX, LMBRD1, HOXA5, CCDC107,
RUSC2, HCST, HBP1, CCNT1, PHLDB2, EIF2AK2, TYW2, WTIP, ADIPOQ, CRTC2, DIPK2A, ANKRD17, EFTUD2, DNAAF19, TMEM127, CIAO1, URB1, RALBP1, GMFB, DRC8, AP1S1, XPO6, FOXN2, TECPR2, CINP,
ESRRG, UTP3, NECTIN3, LINS1, ASB7, MYBPHL, RAI14, ATF2, ETFRF1, DNAI7, CCDC124, TAOK1, SREK1, WWTR1, ZNF324, ATP8B1, FOSL1, SSBP2, SHPRH, EIF2B2, YJU2, OSR2, PUM1, EGR4, CCT8

Factor: KMT2C (lysine methyltransferase 2C)
